Organism: Homo sapiens
Source: Harmonizome
Chemical ligand-receptor interactions curated by experts

HMGCR ((3R)-6-({3-[bis(4-fluorophenyl)methyl]-1-(propan-2-yl)naphthalen-2-yl}oxy)-3 5-dihydroxyhexanoate)
KCNC4 (sea anemone toxin BDS-I)
GABRA1 ([3H]zolpidem)
CHRM1 ([18F](R R)-quinuclidinyl-4-fluoromethyl-benzilate)
HMGCR ((3R 5R)-7-[3-(4-fluorophenyl)-8-oxo-7-phenyl-1-(propan-2-yl)-1H 4H 5H 6H 7H 8H-pyrrolo[2 3-c]azepin-2-yl]-3 5-dihydroxyheptanoate)
GRPR ([D-Tpi6 Leu13 ψ(CH2NH)-Leu14]bombesin-(6-14))
PTH1R, PTH2R (PTHrP-(7-34) (human rat mouse))
RHAG, RHCG ([14C]methylamine)
ADCYAP1R1 ([Ac-His1]PACAP-27)
GNRHR ([125I]GnRH I (human mouse rat))
CCR4 ([125I]CCL17)
CYSLTR2 ([3H]LTC4)
FDFT1 (3-[4-(4-bromophenyl)phenyl]-octahydropyrido[2 1-c]morpholin-3-ol)
RXFP2 ([125I]INSL3 (human))
CXCR1, CXCR2 ([125I]CXCL8 (human))
TACR3 ([Pro7]neurokinin B)
TACR3 ([3H]SR142 801)
GPR32 ([3H]resolvin D1)
TRPA1 (formalin)
HMGCR ((3R 6E)-9 9-bis(4-fluorophenyl)-3 5-dihydroxy-8-(1-methyl-1H-1 2 3 4-tetrazol-5-yl)nona-6 8-dienoate)
TRPA1 (omega-chloroacetophenone)
P2RY12 ([3H]PSB-0413)
OPRM1 ([3H]DAMGO)
NPFFR2 ([125I]EYF)
SLC6A9 ([35S]ACPPB)
GNRHR ([Ser8]GnRH)
GRPR ([Leu14 ψ 13-14)]bombesin)
CCR5 ([3H]maraviroc)
LHCGR ([125I]LH)
SSTR1 (Des-AA1 5-[Tyr2 D-Trp8 IAmp9]SRIF)

Collection: Guide to Pharmacology Chemical Ligands of Receptors
